# extra excretory cells

Organism: Caenorhabditis elegans
Source: WormBase phenotype annotations

Animals produce an excess number of excretory cells compared to controls.

Genes whose perturbation gives this phenotype (9):
- arf-1 (ADP-ribosylation factor 1-like 2): (RNAi) WBPaper00041303
- arf-5 (ADP-ribosylation factor): (RNAi) WBPaper00041303
- grp-1 (GTP exchange factor for ARFs 1): (RNAi) WBPaper00041303
- mop-25.1 (Mo25 family protein): (RNAi) WBPaper00041303
- mop-25.3 (MO25-like protein 3): (RNAi) WBPaper00041303
- par-4 (Serine/threonine-protein kinase par-4): (RNAi) WBPaper00041303
- pig-1 (Maternal embryonic leucine zipper kinase): (RNAi) WBPaper00041303
- strd-1 (STE20-related kinase adapter protein strd-1): (RNAi) WBPaper00041303
- Y73B3A.20 (uncharacterized protein): (RNAi) WBPaper00041303

Identifier: WBPhenotype:0002181
Parent terms: is a excretory system development variant; is a cell number increased
